GRAMD1C
Homo sapiens, miEAA, miRTarBase mature

microRNAs (9):
- hsa-miR-548a-3p
- hsa-miR-548ar-3p
- hsa-miR-548f-3p
- hsa-miR-5582-3p
- hsa-miR-4682
- hsa-miR-4424
- hsa-miR-548az-3p
- hsa-miR-548e-3p
- hsa-miR-3200-5p
